Organism: Homo sapiens
Source: miEAA, NPInter mature

microRNAs (15):
hsa-miR-1205 hsa-miR-544a hsa-miR-323a-3p hsa-miR-3180-3p hsa-miR-302d-3p hsa-miR-1909-3p hsa-miR-1291 hsa-miR-199b-3p hsa-miR-302b-3p hsa-miR-433-3p hsa-miR-1324 hsa-miR-4277 hsa-miR-199a-3p hsa-miR-588 hsa-miR-148b-3p

microRNA set: CRADD
